Organism: Homo sapiens
Source: miEAA, miRTarBase mature

microRNAs (1):
hsa-miR-193b-3p

microRNA set: MND1
